Organism: Homo sapiens
Source: Harmonizome dataset GeneRIF Biological Term Annotations
Set type: biological term
Association: gene-biological term associations from literature-supported statements describing functions of genes
Measurement: association by literature curation

Genes (11):
- SPAST (spastin)
- STAMBP (STAM binding protein)
- CHMP1B (charged multivesicular body protein 1B)
- VTA1 (vesicle trafficking 1)
- SP1 (Sp1 transcription factor)
- USP8 (ubiquitin specific peptidase 8)
- CHMP3 (charged multivesicular body protein 3)
- CHMP1A (charged multivesicular body protein 1A)
- VPS4B (vacuolar protein sorting 4 homolog B)
- VPS4A (vacuolar protein sorting 4 homolog A)
- CHMP7 (charged multivesicular body protein 7)

Gene list: mit
